# Alveolar macrophage, Sputum

Organism: Homo sapiens
Source: CellMarker 2.0
Tissue: Sputum
Condition: normal

Marker genes (5):
- APOC1 (apolipoprotein C1): experiment (PMID 32603604)
- C1QB (complement C1q B chain): experiment (PMID 32603604)
- FABP4 (fatty acid binding protein 4): experiment (PMID 32603604)
- MARCO (macrophage receptor with collagenous structure): experiment (PMID 32603604)
- MSR1 (macrophage scavenger receptor 1): experiment (PMID 32603604)

Cell Ontology: CL:0000583
Papers: Single-Cell Transcriptional Archetypes of Airway Inflammation in Cystic Fibrosis. American journal of respiratory and critical care medicine 2020 (PMID 32603604)
